# 2-oxoglutarate-dependent dioxygenase activity

Organism: Pseudomonas aeruginosa PAO1
Source: Gene Ontology annotations
Aspect: molecular function
Evidence codes: IBA biological aspect of ancestor; IEA electronic annotation

Catalysis of the reaction: A + 2-oxoglutarate + O2 = B + succinate + CO2. This is an oxidation-reduction (redox) reaction in which hydrogen or electrons are transferred from 2-oxoglutarate and one other donor, and one atom of oxygen is incorporated into each donor.

Genes annotated directly (4):
- PA0147 (oxidoreductase): enables, IBA; IEA
- PA0193 (hypothetical protein): enables, IBA; IEA
- PA2630 (hypothetical protein): enables, IBA
- PA4191 (iron/ascorbate oxidoreductase): enables, IBA; IEA

Genes annotated directly: enables, IEA (13):
- PA1218 (hypothetical protein)
- ambD (protein AmbD)
- PA1894 (hypothetical protein)
- PA2310 (hypothetical protein)
- pvcB (paerucumarin biosynthesis protein PvcB)
- PA0310 (hypothetical protein)
- PA1213 (hypothetical protein)
- ambC (protein AmbC)
- tauD (taurine dioxygenase)
- PA0187 (hypothetical protein)
- PA4515 (hydroxylase)
- PA3306 (hypothetical protein)
- PA0194 (hypothetical protein)

Identifier: GO:0016706
Synonyms: 2-oxoglutarate dioxygenase activity; oxidoreductase activity, acting on paired donors, with incorporation or reduction of molecular oxygen, 2-oxoglutarate as one donor, and incorporation of one atom each of oxygen into both donors
Parent terms: is a oxidoreductase activity, acting on paired donors, with incorporation or reduction of molecular oxygen; is a dioxygenase activity
Child terms with annotated genes: taurine dioxygenase activity (3); peptidyl-proline dioxygenase activity (1); broad specificity oxidative DNA demethylase activity (1)
